Cxcr4
Mus musculus, miEAA, miRTarBase mature

microRNAs (3):
- mmu-miR-150-5p
- mmu-miR-654-3p
- mmu-miR-9-5p
